# GO0045648 positive regulation of erythrocyte differentiation

Organism: Homo sapiens
Source: miEAA, miRWalk GO mature

microRNAs (59):
- hsa-miR-18a-5p
- hsa-miR-10a-5p
- hsa-miR-877-3p
- hsa-miR-137-3p
- hsa-miR-31-5p
- hsa-miR-26b-5p
- hsa-miR-199b-5p
- hsa-miR-103a-3p
- hsa-miR-197-3p
- hsa-miR-221-3p
- hsa-miR-25-3p
- hsa-miR-96-5p
- hsa-let-7c-5p
- hsa-miR-16-5p
- hsa-miR-210-3p
- hsa-miR-519c-3p
- hsa-miR-23a-3p
- hsa-miR-181a-5p
- hsa-miR-155-5p
- hsa-miR-744-5p
- hsa-miR-23b-3p
- hsa-miR-15a-5p
- hsa-miR-182-5p
- hsa-miR-31-3p
- hsa-miR-208a-3p
- hsa-miR-106b-3p
- hsa-miR-200a-3p
- hsa-miR-378a-3p
- hsa-miR-125b-5p
- hsa-miR-141-3p
- hsa-miR-500a-5p
- hsa-miR-193b-3p
- hsa-let-7b-5p
- hsa-miR-30c-5p
- hsa-miR-7-5p
- hsa-miR-26a-5p
- hsa-miR-186-5p
- hsa-miR-200b-3p
- hsa-miR-615-3p
- hsa-miR-24-3p
- hsa-miR-124-3p
- hsa-miR-324-5p
- hsa-miR-20a-5p
- hsa-miR-148b-3p
- hsa-miR-93-3p
- hsa-let-7a-5p
- hsa-miR-215-5p
- hsa-miR-10b-5p
- hsa-miR-222-3p
- hsa-miR-107
- hsa-miR-33a-5p
- hsa-miR-20b-5p
- hsa-miR-484
- hsa-miR-192-5p
- hsa-miR-424-5p
- hsa-miR-374a-5p
- hsa-miR-138-5p
- hsa-miR-335-5p
- hsa-miR-9-5p
